Organism: Homo sapiens
Source: SynGO

Annotated genes (1):
- MYO9A (myosin IXA): PMID 26834556 (intacttissue, em, patchclamp, field, wb, knockout)

Synaptic term: postsynaptic specialization organization
GO term: GO:0099084
